Gene set: MP_ABNORMAL_HIPPOCAMPAL_PYRAMIDAL_NEURON_DENDRITE_MORPHOLOGY
Species: Mus musculus
Database: MSigDB 2026.2.Mm, Mammalian Phenotype Ontology
Description: structural anomaly of the highly branched tree-like process of the hippocampal neurons that have a pyramid-shaped soma with the apex and an apical dendrite pointed toward the pial surface and other dendrites and an axon emerging from the base
Exact source: MP:0020338

Members (16):
Lrfn2 Pik3r4 Elp6 Vrk3 Ireb2 Kctd13 Adap1 Caln1 Arhgef9 Kif21b Nexmif Lrrc7 Twnk Gprasp2 Sctr Vrk2
